Organism: Sus scrofa
Source: Gene Ontology annotations
Aspect: molecular function
Evidence codes: IEA electronic annotation

Genes annotated directly (1):
- DUS3L: enables, IEA

GO term: tRNA-dihydrouridine47 synthase activity
Catalysis of the reaction: a 5,6-dihydrouracil47 in tRNA + NAD(P) = H+ + a uracil47 in tRNA + NAD(P)H.
Identifier: GO:0102265
Parent terms: is a tRNA dihydrouridine synthase activity
